# COL15A1

Organism: Homo sapiens
Source: miEAA, NPInter mature

microRNAs (94):
- hsa-miR-1183
- hsa-miR-1185-5p
- hsa-miR-122-3p
- hsa-miR-1252-5p
- hsa-miR-1267
- hsa-miR-1289
- hsa-miR-1294
- hsa-miR-1304-5p
- hsa-miR-1305
- hsa-miR-1323
- hsa-miR-136-3p
- hsa-miR-138-2-3p
- hsa-miR-141-3p
- hsa-miR-1537-3p
- hsa-miR-15b-3p
- hsa-miR-16-2-3p
- hsa-miR-181a-2-3p
- hsa-miR-186-3p
- hsa-miR-190a-5p
- hsa-miR-190b-5p
- hsa-miR-194-5p
- hsa-miR-195-3p
- hsa-miR-196a-3p
- hsa-miR-196b-3p
- hsa-miR-200a-3p
- hsa-miR-200b-3p
- hsa-miR-202-3p
- hsa-miR-2052
- hsa-miR-2054
- hsa-miR-20b-3p
- hsa-miR-2115-3p
- hsa-miR-216a-3p
- hsa-miR-223-3p
- hsa-miR-297
- hsa-miR-299-3p
- hsa-miR-302c-3p
- hsa-miR-3065-3p
- hsa-miR-30a-3p
- hsa-miR-30b-3p
- hsa-miR-30c-1-3p
- hsa-miR-30d-3p
- hsa-miR-30e-3p
- hsa-miR-3120-3p
- hsa-miR-3123
- hsa-miR-3133
- hsa-miR-3143
- hsa-miR-3145-3p
- hsa-miR-3164
- hsa-miR-3173-3p
- hsa-miR-3201
- hsa-miR-320a-3p
- hsa-miR-320b
- hsa-miR-320c
- hsa-miR-320d
- hsa-miR-331-3p
- hsa-miR-340-3p
- hsa-miR-345-5p
- hsa-miR-367-3p
- hsa-miR-380-3p
- hsa-miR-410-3p
- hsa-miR-4263
- hsa-miR-4266
- hsa-miR-4275
- hsa-miR-4280
- hsa-miR-4307
- hsa-miR-4328
- hsa-miR-4458
- hsa-miR-4500
- hsa-miR-543
- hsa-miR-545-3p
- hsa-miR-548a-3p
- hsa-miR-548d-3p
- hsa-miR-548e-3p
- hsa-miR-548f-3p
- hsa-miR-548g-3p
- hsa-miR-548o-3p
- hsa-miR-548x-3p
- hsa-miR-553
- hsa-miR-567
- hsa-miR-570-3p
- hsa-miR-574-3p
- hsa-miR-576-3p
- hsa-miR-584-5p
- hsa-miR-600
- hsa-miR-627-5p
- hsa-miR-628-3p
- hsa-miR-653-5p
- hsa-miR-659-3p
- hsa-miR-765
- hsa-miR-802
- hsa-miR-888-3p
- hsa-miR-889-3p
- hsa-miR-9-3p
- hsa-miR-98-5p
